DRM complex
Xenopus tropicalis, Gene Ontology annotations

A transcriptional repressor complex that contains the lin-9, lin-35, lin-37, lin-52, lin-53, lin-5is involved in 4-, dpl-1 and efl-1 proteins, and is involved in cell fate specification.

Identifier: GO:0070176
Synonyms: DP/Rb/MuvB
Parent terms: is a RNA polymerase II transcription repressor complex
Aspect: cellular component
Evidence codes: IEA electronic annotation

Genes annotated directly (1):
- lin52 (lin-52 DREAM MuvB core complex component): part of, IEA
